# mRNA processing (GO:0006397)

Organism: Caenorhabditis elegans
Source: WormEnrichr library GO Biological Process GeneRIF
Set type: genes linked to the term through PubMed papers that mention both

Genes (40):
- ain-1 (ALG-1 INteracting protein)
- pab-1 (Polyadenylate-binding protein)
- mir-35 (ncRNA)
- abce-1 (ABC transporter, class E)
- smg-8 (Nonsense-mediated mRNA decay factor SMG8)
- mec-8 (RRM domain-containing protein)
- tcer-1 (Transcription elongation regulator 1;WW domain-containing protein)
- cep-1 (Transcription factor cep-1)
- cgh-1 (ATP-dependent RNA helicase cgh-1)
- adr-1 (A-to-I RNA editing regulator adr-1)
- xbp-1 (X-box-binding protein 1)
- gld-2 (Poly(A) RNA polymerase gld-2;polynucleotide adenylyltransferase)
- let-7 (ncRNA)
- gld-1 (Female germline-specific tumor suppressor gld-1)
- asd-2 (K Homology domain-containing protein;RNA-binding protein asd-2)
- fog-3 (Anti-proliferative protein domain-containing protein)
- lin-28 (Protein lin-28)
- nlg-1 (Carboxylesterase type B domain-containing protein;Neuroligin-1)
- fib-1 (rRNA 2'-O-methyltransferase fibrillarin)
- emb-4 (AAA_12 domain-containing protein;DNA2/NAM7 helicase-like C-terminal domain-containing protein;Intron-binding protein aquarius)
- csr-1 (Piwi domain-containing protein)
- daf-16 (Forkhead box protein O)
- alg-1 (Protein argonaute-1)
- glh-1 (ATP-dependent RNA helicase glh-1)
- smg-9 (Nonsense-mediated mRNA decay factor SMG9)
- wdr-46 (WD repeat-containing protein 46)
- puf-8 (PUM-HD domain-containing protein)
- skn-1 (BZIP domain-containing protein;Protein skinhead-1)
- ncl-1 (B box-type domain-containing protein;B-box type zinc finger protein ncl-1;RING-type E3 ubiquitin transferase)
- fog-1 (RRM domain-containing protein)
- ssup-72 (RNA polymerase II subunit A C-terminal domain phosphatase ssup-72)
- xrn-2 (5'-3' exoribonuclease 2 homolog)
- mel-46 (ATP-dependent RNA helicase;Helicase C-terminal domain-containing protein)
- pal-1 (Homeobox protein pal-1)
- daf-2 (Insulin-like receptor subunit beta;Protein kinase domain-containing protein;receptor protein-tyrosine kinase)
- adr-2 (Double-stranded RNA-specific adenosine deaminase adr-2)
- sup-12 (RRM domain-containing protein)
- dcr-1 (Death-promoting deoxyribonuclease)
- ain-2 (ALG-1)
- prg-1 (Piwi-like protein 1)
